chromosome 2p16.1-p15 deletion syndrome
Rattus norvegicus, Rat Genome Database disease ontology annotations

A chromosomal deletion syndrome that has material basis in deletion of the chromosome 2p16.1-p15 region that is characterized by delayed psychomotor development, intellectual disability, and variable but distinctive dysmorphic features, including microcephaly, bitemporal narrowing, smooth and long philtrum, hypertelorism, downslanting palpebral fissures, broad nasal root, thin upper lip, and high palate.

Identifier: DOID:0060415
Synonyms: 2p15-p16.1 microdeletion syndrome; 2p15p16.1 microdeletion syndrome
Parent terms: is a chromosomal deletion syndrome; is a Multiple Abnormalities; is a Craniofacial Abnormalities
Evidence codes: ISO sequence orthology

Genes annotated directly (1):
- Usp34 (ubiquitin specific peptidase 34): ISO from ClinVar
